# proline metabolic process

Organism: Homo sapiens
Source: Harmonizome dataset GO Biological Process Annotations 2025
Set type: biological process
Association: gene-biological process associations from curated gene annotations
Measurement: association by literature curation

The chemical reactions and pathways involving proline (pyrrolidine-2-carboxylic acid), a chiral, cyclic, nonessential alpha-amino acid found in peptide linkage in proteins. (Gene Ontology, GO_0006560)

Genes (7):
ALDH18A1, ALDH4A1, DAO, PRODH, PRODH2, PYCR1, PYCR2

Link: http://amigo.geneontology.org/amigo/term/GO:0006560
